Organism: Homo sapiens
Source: DSigDB
Evidence: kinase inhibitor profiling, Roche panel

Targets (2):
- MAPK9 (mitogen-activated protein kinase 9): Ki 6.30957 nM
- MAPK8 (mitogen-activated protein kinase 8): Ki 3.16228 nM

Compound: Kinome_3018
